# positive regulation of fear response (GO:1903367)

Organism: Mus musculus
Source: miEAA, GO Annotations indirect mature

microRNAs (1):
- mmu-miR-155-5p
